Set: RXR 22158963 ChIP-Seq LIVER Mouse
Species: Mus musculus
Database: Enrichr library ChEA 2022
Study: PMID:22158963
Set type: target genes near binding peaks of a transcription factor in ChIP experiments
Resource: https://maayanlab.cloud/chea3/

Genes (1546):
A1bg A1cf Aass Abca1 Abca6 Abcb4 Abcc2 Abcc3 Abcc4 Abcd2 Abcd3 Abcg8 Abhd1 Abhd15 Ablim3 Abtb2 Acaa2 Acaca Acacb Acadl Acadm Acadvl Acat1 Acbd3 Acbd4
Acbd5 Acer3 Ackr5 Acmsd Aco2 Acot1 Acot12 Acot13 Acot2 Acot4 Acox1 Acox2 Acsf2 Acsl5 Acsm1 Acsm5 Actb Actg1 Acvr1 Acy3 Adam11 Adam2 Adamts14 Adamts7 Adamtsl5
Adap2 Adcy10 Adcy2 Adcy9 Adh5 Adh7 Adipor2 Adk Ado Afmid Afp Agmat Agpat2 Agt Agxt Agxt2 Ahctf1 Ahcy Ahcyl1 Ahdc1 Ahr Ahsg Aifm2 Ak2 Akap1
Akr1d1 Akt1 Akt2 Alad Aldh1l1 Aldh2 Aldh3a2 Aldh4a1 Aldh5a1 Aldh9a1 Aldob Alkbh7 Alpl Amacr Ambp Amdhd1 Amhr2 Ammecr1l Amn1 Ampd2 Ang Angptl4 Ank2 Ank3 Ankrd28
Ankrd33b Ankrd46 Anks4b Anp32a Anxa6 Aox1 Ap1m1 Ap2a2 Apcs Apoa1 Apoa2 Apoc1 Apoc4 Apoe Apof Apoh Aptx Aqp9 Arap1 Areg Arfgap2 Por Arg1 Arhgap23 Arhgef12
Arhgef18 Arhgef19 Arl4d Arl8b Arpp19 Arrdc2 Arsa Arsb Arsg As3mt Asap3 Asb17 Asgr1 Asgr2 Asl Aspa Aspg Aspscr1 Ass1 Tat Atf5 Atg4d Atl3 Atoh8 Atox1
Atp13a3 Atp1b1 Atp2a2 Atp2b2 Atp6v0d2 Atp8b1 Atp9a Atxn1 Atxn10 Atxn2 Avpr1a Azgp1 Azin1 B4galnt1 B4galt1 Baiap2 Baiap2l1 Bbc3 Bcar1 Bcar3 Bcat2 Bche Bcl2l1 Bcl3 Bcl6
Bco2 Bet1l Bhlhe40 Bhmt Bik Bin3 Birc5 Blvrb Bmp1 Bnip3 Bod1 Brap Bri3bp Bsdc1 Bsg Btd Btg1 C1qtnf3 C1qtnf6 C2cd2l C3 C4b Cabin1 Cables2 Cacnb1
Cand2 Capn10 Casp8 Casr Cblc Cbr1 Cbs Ccdc13 Ccdc141 Ccdc33 Ccdc38 Ccdc50 Ccnd1 Ccs Cct8 Cd160 Cd244a Cd300lg Cd302 Cd4 Cd47 Cd7 Cd82 Cdc14b Cdc42bpb
Cdc42ep1 Cdc42ep4 Cdc50a Cdh1 Cdh15 Cdk17 Cdk3 Cdkl1 Cdkl4 Cdo1 Cds2 Ceacam16 Cebpa Cebpb Cela2a Cend1 Cenpa Cept1 Cerk Ces1g CES3 Cfb Cfd Cfh Cfl1
Cga Cgrrf1 Chac1 Chadl Chchd10 Chchd2 Chd1 Chd1l Chd3 Chd9 Chdh Chic1 Chic2 Chkb Chpt1 Chst13 Chuk Ciapin1 Cib4 Cidec Cimip2b Cirbp Cisd1 Cisd2 Ciz1
Clcn3 Cldn1 Cldn14 Cldn3 Clec11a Clmn Cln8 Clns1a Clptm1 Clpx Clu Cmas Cmbl Cnbp Cnn3 Cnnm3 Cnnm4 Cnot8 Cobl Col11a2 Col14a1 Col18a1 Coq10a Coq10b Corin
Coro2a Cox16 Cox5b Cp Cpeb4 Cpox Cps1 Cpt1a Cpt1b Cradd Crat Creb3l3 Creg1 Crip2 Crkl Crls1 Crtc2 Cry1 Cryzl1 Cs Csad Csf1 Csnk1d Csnk1g3 Csrnp1
Cstf3 Ctcfl Scp2 Cth Ctsb Cxadr Cxcl1 Cxcl10 Cxcl12 Cxcl9 Cxcr1 Cxxc5 Cyb5b Cyb5r3 Cpn1 Cyp17a1 Cyp26a1 Cyp27a1 Cyp2e1 Cyp2r1 Cyp2w1 Cyp7a1 Cyp8b1 Cys1 Cysltr2
Cyth1 Daam1 Dact2 Dapk1 Dazap1 Dbi Dbp Dcun1d1 Ddah1 Ddc Ddhd2 Ddi2 Ddo Ddx42 Decr1 Decr2 Dedd Defb1 Degs1 Dennd4a Derl1 Derl2 Dexi Dffa Dhcr24
Dhdh Dhrs3 Dhrs7 Dhrs7b Dhrs9 Dhx8 Dio1 Dixdc1 Dkk3 Dlat Crp Dnaja2 Dnaja3 Dnajb12 Dnajb4 Dnajc3 Dnmbp Dot1l Gpt Dpep2 Dppa3 Dpyd Dpys Dsc2 Dsg2
Dus1l Dus3l Dusp14 Dusp6 Dynll2 Dynlrb1 Ebpl Ece1 Echdc1 Ect2 Edem1 Eef2 Eepd1 Efhb Efna1 Egln2 Egln3 Egr1 Ehhadh Lbp Ei24 Eif1 Eif2b2 Eif3a Eif3d Eif3k
Eif4ebp2 Eif4ebp3 Eif4enif1 Eif4g1 Eif4g3 Eif6 Elavl1 Ell Ell2 Elovl2 Elovl5 Eno1 Entpd8 Epas1 Hlf Epha1 Ephb4 Ephx1 Ephx2 Epn1 Eppk1 Epo Erbb3 Erlin1 Ern1 Erp27
Erp44 Errfi1 Espnl Esr1 Esrp2 Esrra Etfa Etnk1 Etnk2 Etv6 Evi5 Exosc8 F10 F11 F12 F5 F7 Fabp1 Fabp12 Fabp5 Fads1 Fads2 Fah Fahd1 Fam110a
Fam131c Fam13a Fam20a Fam89a Fas Fasn Fbp1 Fbp2 Fbrs Fbxo21 Fbxo31 Fbxo9 Fbxw11 Fbxw9 Fcamr Fcer1g Fdps Fdxr Fech Fermt2 Fes Fetub Fga Fgb Fgf21 Fgfr3
Fgg Fggy Fgl1 Fhit Fis1 Fkbp11 Fkbp14 Fkbp2 Fkbp4 Flcn Flnb Flot2 Fmo1 Fmo2 Fmo3 Fmo5 Fn1 Fn3k Fnip2 Foxa1 Foxa2 Foxa3 Foxo3 Fpgs Frat1
Frmd8 Ftcd Ftsj3 Fxyd1 Fxyd3 Fzd5 Fzd7 G0s2 G3bp2 Gaa Gabarapl1 Gabbr2 Gabpb1 Gabpb2 Gadd45b Galm Gamt Gapdh Gas1 Gas2l1 Gast Gc Gbf1 Gch1 Gclm
Gcnt7 Gdap2 Gde1 Gdf15 Gfod1 Gfra1 Ggcx Ggnbp2 Gigyf2 Gjb1 Gjb2 Gldc Glipr2 Glo1 Gls Gls2 Glt1d1 Gltpd2 Glyat Gmfb Gmnn Gna12 Gna14 Gngt1 Gnmt Gnpda1
Gnpnat1 Gns Gorasp1 Got1 Gpam Gpcpd1 Gpd1 Gpd1l Gpr146 Gpr84 Gprin3 Gpsm2 Gpt2 Gpx1 Gpx7 Grb7 Grhpr Grin3b Grk5 Grm6 Grn Grpel2 Grtp1 Gse1 Gsk3a
Gss Gsta3 Gstm1 Gstm2 Gstm3 Gstt1 Gstt2 Gtf2a2 Gypc Gys2 Gzf1 H6pd Haao Habp2 Hacl1 Hacl2 Hadh Hal Hbs1l Hdac11 Hdhd3 Hebp1 Hectd1 Herpud1 Hes1
Hes6 Hes7 Hgd Hgs Hhipl1 Hibch Hif1a Hint2 Hip1r Hipk3 Hivep2 Hjurp Hmga1 Hmgcr Hnmt Hnrnpa0 Hnrnpul1 Hook3 Hopx Hp Hpd Hpn Hpx Hrk Hs6st1
Hsd17b4 Hsd17b6 Hyal1 Hyal2 Hyi Iah1 Dap Idh2 Ido2 Ifih1 Ifitm2 Ifnar2 Ifrd1 Igf1 Igf2bp3 Igfals Igfbp1 Igfbp4 Igsf11 Ikbke Il15ra Il6st Il9 Inca1 Inf2
Inhba Inhbc Inhbe Insig1 Insig2 Ip6k2 Iqgap2 Irf2bp1 Irf2bp2 Irf5 Irgq Irs2 Itga5 Itgb5 Itih1 Itih2 Itih3 Itih4 Itm2b Bri3 Ivns1abp Junb Jup Kbtbd12 Kcmf1
Kcnk5 Kcnv2 Kcp Kctd15 Kctd17 Kctd7 Kdelr2 Kdm1b Kdm2b Kdm6b Kdsr Khk Kif1b Kiss1 Klb Klf11 Klf15 Klf3 Klf9 Klhdc7a Klhl21 Klhl33 Kmo Kng1 Krabd3
Krt18 Krt4 Kynu Lactb2 Lamb3 Lamp2 Lax1 Lcat Ldb3 Ldha Ldhal6b Ldlr Ldlrad1 Ldlrap1 Leap2 Lect2 Lekr1 Lepr Lgals3bp Lgals9 Lgi4 Lhpp Lifr Lims2 Lipa
Lipe Lipg Lman1 Lmbr1l Lmbrd1 Lmna Lnx2 Lpgat1 Lpin1 Lpin2 Lpp Lrch1 Lrrn4 Lrfn2 Lrfn3 Lrg1 Lrig3 Lrp1 Lrp2bp Lrp6 Lrrc3 Lrrc58 Lrrc61 Lrrc69 Lrrc8d
Lrrfip1 Lrtm1 Lsm10 Lsm2 Lsm4 Lsr Ltbr Ly6d Ly6e Ly75 Lypla1 Lysmd3 Lyst Lzts2 Mafg Mal2 Man1a2 Man2a1 Map1lc3b Map2k3 Map3k1 Map3k5 Map4k4 Gckr Mapk14
Mapk1ip1l Mapkapk2 Mapre2 Marveld1 Masp1 Mat1a Mavs Pcm1 Mbl2 Mcfd2 Mchr1 Mdh2 Mef2a Mef2d Mesp2 Mfsd2a Mgll Mgrn1 Mgst1 Mical3 Minpp1 Mknk2 Mlf2 Mllt3 Mlxipl
Mmd Mmp11 Mn1 Mocs1 Mocs2 Mgat1 Mgat2 Morf4l1 Mpp4 Mpzl1 Mpzl2 Mrgprg Mrpl4 Msl1 Mst1 Mtap Psap Mtch2 Mtmr12 Mtmr4 Mtpap Mtss1 Muc4 Mustn1 Mx2
Mybbp1a Mybl1 Mycbp Myl6b Myo18a Myo1b Myoc N4bp2l1 N4bp2l2 Nab2 Nadk Naglu Nags Napa Narf Nat8 Nceh1 Ncoa3 Ncoa4 Ncor2 Ndfip2 Ndrg2 Ndst2 Ndufa6 Ndufa7
Ndufs8 Necap1 Nek4 Nek7 Nek8 Nfe2 Nfe2l1 Nfe2l2 Nfib Nfic Nfkbia Nfkbiz Nfyb Nherf1 Ninj1 Nipal1 Nit1 Nit2 Nlrp6 Nmral1 Nnmt Nodal Nop16 Nostrin Notch1
Notch2 Notum Npas2 Nphp3 Npr2 Nqo2 Nr0b2 Nr1d1 Nr1d2 Nr1h4 Nr1i2 Nr1i3 Nr2c1 Nr2e3 Nr2f6 Nr5a2 Nr6a1 Nrbf2 Hrg Nrg4 Nrp1 Nt5c2 Nt5dc3 Ntf3 Ntn3
Nucks1 Nudt12 Nudt16l1 Nudt18 Nudt19 Nudt7 Nup54 Oaf Oat Oit3 Omp Onecut1 Onecut2 Opa3 Optn Id3 Orai1 Orm1 Ormdl3 Osbpl5 Osbpl9 Osgin1 P4hb Pabpc1 Pafah2
Pah Pak1ip1 Palmd Pank1 Pank3 Papss2 Paqr7 Paqr9 Park7 Parp12 Parp16 Parp9 Pawr Pbld1 Pbrm1 Pcbd1 Pcca Pcdh12 Pcgf6 Pck1 Pcsk4 Pcsk7 Pctp Pde3b Pde4c
Pdia5 Pdk1 Pdk2 Pdk4 Pdlim5 Pdxdc1 Pecr Pemt Per1 Per2 Perp Pex14 Pex16 Pex19 Pex26 Pfn1 Pglyrp2 Pgm2 Pgpep1 Pgrmc1 Phf2 Phlpp1 Phospho1 Phyh Pid1
Pigc Pigr Pigx Pih1d1 Pik3ap1 Pik3c2g Pik3r1 Pim1 Pim3 Pipox Pitpnb Pitpnc1 Pitpnm2 Pkhd1l1 Pkp2 Pkp4 Pla2g12a Pla2g4d Pla2g6 Plcg1 Plch2 Plcxd2 Plekha8 Plekhb1 Plekhf1
Plekhg3 Plekhg6 Plg Plin2 Plin5 Plk3 Plscr1 Plscr2 Plxnb1 Pmf1 Pmm1 Pnma1 Pnpla2 Pnpla3 Pnpla8 Pnpo Podn Pole4 Polr2a Polr2h Pon1 Ppara Ppard Ppargc1a Ppat
Ppdpf Ppl Ppm1a Ppm1k Ppm1l Ppp1cc Ppp1r15b Ppp1r3b Ppp1r3e Ppp1r3g Ppp2r5a Pptc7 Prdx2 Prdx6 Prelid1 Prelp Prkab1 Prkag2 Prkag3 Prkar2a Prlr Prodh Pros1 Prpsap1 Psmb9
Psmc4 Psmd9 Psmg3 Ptgds Ptges Ptgfr Ptgr2 Ptms Ptprj Pttg1ip Pus10 Pxk Pxmp4 Pygl Pzp2 Qsox1 Qtrt1 Rab17 Rab20 Rab43 Rab44 Rabep1 Rabgef1 Rad54l2 Ralgapa2
Ralgps1 Raly Rapgef1 Raph1 Rara Rarb Rasgef1b Rasgrp2 Rasl11b Rassf8 Rbbp8 Rbck1 Rbm17 Rbm33 Rbm4 Rbpms Rcan1 Rcbtb1 Rcbtb2 Rcl1 Rdh16 Reep3 Reep4 Reep6 Retsat
Rexo4 Rfx5 Rhbdd2 Rhobtb1 Rhot1 Rhou Ric8b Rilp Rin3 Ripk4 Rmnd5a Rnase10 Rnase13 Rnaseh2b Rnf10 Rnf121 Rnf130 Rnf135 Rnf139 Rnf141 Zfp36 Rnf152 Rnf169 Rnf19b Rnf217 Sag
Rorc Rpl24 Rplp1 Rps26 Rras Rrbp1 Rrm2 Rsad1 Rsad2 Rtkn Rtn4rl1 Rtp3 Rusc2 Rwdd3 S100a10 S1pr2 Saa1 Sack1a Samd8 Samm50 Sar1b Sardh Sbk1 Sbno2 Sc5d
Scai Scaper Scara3 Scarb1 Sco2 Sdc1 Sdc4 Sdccag8 Sdhaf1 Sdr42e1 Sdr9c7 Sdsl Sec14l2 Sec14l4 Sec24a Sec24c Sec31a Sema4g Senp5 Sepsecs Serpina11 Serpina5 Serpina6 Serpinc1 Serpind1
Serpine1 Serpinf2 Wbp4 Sf3a3 Sfi1 Sfmbt1 Sft2d1 Sfxn1 Sgk2 Sgsm2 Sh3bp5 Sh3glb1 Sh3pxd2a Shd Shmt1 Shmt2 Shoc2 Shpk Shroom1 Siah2 Sigmar1 Sik1 Siva1 Ski Slc10a1
Slc12a7 Slc13a2 Slc13a4 Slc15a4 Slc15a5 Slc16a10 Slc16a7 Slc17a2 Slc17a3 Slc17a8 Slc19a2 Slc1a4 Slc20a1 Slc22a1 Slc22a4 Slc22a5 Slc22a6 Slc25a10 Slc25a13 Slc25a15 Slc25a19 Slc25a20 Slc25a22 Slc25a30 Slc25a32
Slc25a39 Slc25a42 Slc25a44 Slc26a8 Slc27a2 Slc28a1 Slc29a1 Slc2a2 Slc2a9 Slc30a10 Slc34a2 Slc35d1 Slc35d2 Slc36a1 Slc37a4 Slc38a4 Slc38a7 Slc39a14 Slc39a2 Slc40a1 Slc45a3 Slc4a9 Slc61a1 Slc6a12 Slc6a13
Slc6a6 Slc6a9 Slc7a2 Slc9a8 Smad3 Smad9 Smagp Smarca2 Smoc1 Smurf2 Snrk Snrpa Snrpd3 Snx10 Snx21 Snx24 Snx7 Socs2 Socs3 Sorbs3 Sord Xdh Sost Sp1 Spata17 Spatc1
Spc24 Sphk2 Spin1 Spns3 Spo11 Spop Spp2 Spred2 Spry4 Srebf1 Ssbp3 Ssh1 Sst St13 St3gal1 St3gal3 St3gal4 St3gal5 St6galnac6 Stam Stard10 Stard4 Stard5 Stat2 Stat3
Stat5a Stat5b Steap3 Stim1 Stim2 Stk11 Stk16 Stk40 Strbp Stub1 Suclg2 Suds3 Sulf2 Sult1a1 Sult1c2 Sumo3 Susd1 Synpo Sys1 Taar1 Tada1 Taf1a Tbc1d10a Tbc1d2b Tbl1x
Tbl1xr1 Tbl3 Tceal6 Me1 Tchhl1 Tcn2 Tctn2 Tdo2 Tead1 Tecpr2 Tex12 Tfam Tff2 Tgfbr2 Tgfbr3 Tgif1 Them5 Thoc3 Thrap3 Thrsp Ticam1 Tifa Tigd3 Timm17a Tiprl
Tk1 Tlcd2 Tle1 Tle3 Tlk1 Tlr3 Tlr5 Tm4sf4 Tm7sf3 Tm9sf3 Tmbim6 Tmc7 Tmcc3 Tmco1 Tmco4 Tmem106a Tmem120a Tmem140 Tmem14c Tmem169 Tmem171 Tmem183a Tmem212 Tmem25 Tmem278
Tmem37 Tmem38b Tmem50a Tmem53 Tmem54 Tmem87a Tmem87b Tmem9 Tmem98 Tmie Tmigd1 Tmprss6 Tmt1b Tmtc2 Tmub1 Tmx1 Tnfaip2 Tnfaip8l1 Tnfrsf19 Tnfsf15 Tnrc18 Tnrc6c Tob2 Top2b Tor1a
Tor1b Tpcn1 Tpp2 Tprkb Traf3ip3 Traf7 Tram2 Treh Trib1 Trim14 Trim2 Trim25 Trim27 Trim41 Trpm1 Trpv2 Tsku Tspan10 Tspan4 Tst Ttbk1 Ttc17 Ttc38 Ttc39b Ttc39c
Ttpal Ttr Ttyh2 Tuba1c Tuba4a Tubb2a Txn2 Txndc11 Txndc5 Txnip Tymp Tysnd1 Uap1 Ubc Ube2e2 Ube2f Ube2g2 Ube2r2 Ubl3 Ubqln1 Ubr4 Uchl3 Ucp3 Ugt1a1 Ugt1a10
Ugt1a5 Ugt1a9 Uhmk1 Ulk2 Ung Upb1 Upp2 Uqcrq Usf2 Usp10 Usp40 Usp50 Utrn Uvrag Vasn Vkorc1 Vnn1 Vpreb3 Vps37b Vwa1 Wasl Wbp2 Wdfy2 Wdr73 Wdr89
Wdr91 Wdtc1 Wfikkn1 Wrnip1 Wsb2 Wwc1 Wwc2 Wwp1 Xirp1 Xkr9 Xrcc1 Xylb Ywhae Zbtb12 Zbtb17 Zbtb34 Zbtb39 Zbtb40 Zbtb44 Zbtb46 Zbtb48 Zbtb7b Zc3h4 Zc3h6 Zc3h8
Zcchc24 Zdhhc14 Zfand2b Zfand5 Zfhx2 Zfp36l2 Zfyve21 Zhx3 Zmiz1 Zmynd8 Znrf3 Zranb3 Zscan2 Zswim6 Zyx
